# orchitis

Organism: Caenorhabditis elegans
Source: Alliance of Genome Resources disease annotations
Evidence codes: IEA electronic annotation

Inflammation of a TESTIS. It has many features of EPIDIDYMITIS, such as swollen SCROTUM; PAIN; PYURIA; and FEVER. It is usually related to infections in the URINARY TRACT, which likely spread to the EPIDIDYMIS and then the TESTIS through either the VAS DEFERENS or the lymphatics of the SPERMATIC CORD.

Associated genes (5):
- srp-6 (Serpin domain-containing protein): marker via orthology, IEA based on Serpina1 (Rno)
- hsp-60 (Chaperonin homolog Hsp-60, mitochondrial;Heat shock protein 60): implicated via orthology, IEA based on Hspd1 (Rno)
- hrpf-2 (RRM domain-containing protein): implicated via orthology, IEA based on Hnrnph1 (Rno)
- srp-7 (Serpin domain-containing protein): marker via orthology, IEA based on Serpina1 (Rno)
- srp-8 (Serpin domain-containing protein): marker via orthology, IEA based on Serpina1 (Rno)

Identifier: DOID:2518
Synonyms: inflammation of testis; Orchitides; orchititis
Parent terms: is a testicular disease
